Organism: Caenorhabditis elegans
Source: Gene Ontology annotations
Aspect: biological process
Evidence codes: IMP mutant phenotype

Genes annotated directly (1):
- dmd-4 (Doublesex- and mab-3-related transcription factor dmd-4): involved in, IMP (occurs in phasmid neuron; occurs in hermaphrodite) PMID:33021200

GO term: synapse pruning
A cellular process that results in the controlled breakdown of synapse. After it starts the process is continuous until the synapse has disappeared.
Identifier: GO:0098883
Synonyms: synapse clearance; synapse disassembly; synapse elimination; synapse removal
Parent terms: is a synapse organization; is a cell junction disassembly
